# MAPK3 (mitogen-activated protein kinase 3)

Organism: Homo sapiens
Source: KEA3, BioGRID 2021 library
Content: binding partners from BioGRID

Interacting proteins (246):
ADAM15, AKR1C1, AMOT, APEX1, APOL2, ARRB1, ARRB2, ASNS, ATF2, ATF7IP, ATOH1, ATP1A1, ATP5F1B, AURKA, AVPR2, BAG6, BCAR1, BCL2L11, BRAF, BRCA1, BTBD10, BUB1, C1QBP, CAV1, CDC23,
CDC25C, CDC37, CDC45, CDH1, CDKN2A, CELF1, CHEK2, CIC, CIITA, CPLX4, CPXM1, CREBBP, CREM, CRP, CSTF1, CSTF2T, CTNND1, CUEDC2, CUL4A, DAPK1, DCC, DCP1A, DCUN1D1, DHPS, DLC1,
DUSP1, DUSP3, DUSP4, DUSP5, DUSP6, DUSP8, DUSP9, DYNC1I2, EGFR, ELK1, ELK4, ESR2, ETV1, FASN, FBXW7, FERMT2, FKBP2, FKBP5, FOS, FOXP2, FRS2, GAB2, GALE, GEMIN5, GMFB,
GMPS, GPS2, GSE1, GTF2I, H2AC4, H4C1, HADH, HDAC4, HDAC6, HEXIM1, HNF4A, HSCB, HSF1, HSP90AA1, HSP90AB1, HSP90AB2P, HSPA1A, HSPA5, HSPA6, HSPA7, HSPA8, HTRA2, HTT, ID2, IER3,
IFI16, IFT38, ILF3, ILK, ILKAP, INSR, IP6K3, IQGAP1, IRS1, ITGAV, ITGB3, JUN, KHDRBS2, KIF14, KIRREL2, KLF11, L3MBTL3, LAMTOR3, LGALS3, LMNB2, LRPPRC, LRRC4, LTN1, LYN, MAFG,
MAGEA11, MAGED1, MAP2K1, MAP2K2, MAP2K3, MAP3K1, MAPK1, MAPK14, MAPK3, MAPKAPK2, MAPT, MBP, MCM2, MED1, METTL2B, MKNK1, MMP25, MTMR12, MYC, MYOG, NAB2, NMD3, NR4A2, NRAS, NTMT1,
NUDT21, NUP153, NUP58, PAK2, PCF11, PDGFRL, PEA15, PEDS1, PFKFB1, PFKM, PFN1, PHF3, PIM1, PLA2G4A, PML, PNKD, PPP2CA, PRDX3, PRNP, PTGDR, PTGS2, PTPDC1, PTPN5, PTPN7, PTPRE,
PTPRR, RAF1, RALGDS, RB1, RBM26, RBM4, RET, RNF114, RPS6KA1, RPS6KA2, RPS6KA3, RPS6KA4, RPS6KA6, RPTOR, RXRA, RYK, SACK1D, SCAND1, SCRIB, SIRT6, SNCA, SNCG, SNRNP27, SOS1, SOX2,
SP1, SPIB, SPOP, SRC, SREBF1, SREBF2, STAB2, STAR, STK11, STUB1, SULT4A1, SYMPK, SYNE2, TAF6, TBX3, TEK, TH, TIAL1, TP53, TP53BP1, TPM2, TRAP1, TRIM54, TRPS1, TTC27,
TTC9C, TTYH3, TULP3, UBA1, UBE4B, UBL4A, UBR5, UBTF, USO1, USP21, UXS1, VCP, VDAC1, VDR, VPS52, VTA1, WDR43, WDR83, ZC3HC1, ZDHHC11, ZNF219
